# Hermansky-Pudlak syndrome 2

Organism: Xenopus tropicalis
Source: Alliance of Genome Resources disease annotations
Evidence codes: IEA electronic annotation

A Hermansky-Pudlak syndrome that has material basis in homozygous or compound heterozygous mutation in the gene encoding the beta-3A subunit of the AP3 complex (AP3B1) on chromosome 5q14.1.

Associated genes (2):
- ap3d1 (adaptor related protein complex 3 subunit delta 1): implicated via orthology, IEA based on Ap3d1 (Mmu)
- ap3b1 (adaptor related protein complex 3 subunit beta 1): implicated via orthology, IEA based on AP3B1 (Hsa), Ap3b1 (Mmu)

Identifier: DOID:0060540
Synonyms: Hermansky-Pudlak syndrome with neutropenia; HPS2; Platelet defects and oculocutaneous albinism
Parent terms: is a Hermansky-Pudlak syndrome
